Organism: Dictyostelium discoideum
Source: Gene Ontology annotations
Aspect: biological process
Evidence codes: IBA biological aspect of ancestor; IEA electronic annotation; IMP mutant phenotype; ISS sequence or structural similarity

Genes annotated directly (5):
- zpr1 (ZPR1-type zinc finger-containing protein): involved in, ISS; IBA
- sti1 (stress-induced-phosphoprotein 1): acts upstream of or within, ISS
- pdi1 (protein disulfide isomerase): acts upstream of or within, ISS PMID:9428745 | involved in, IBA
- pdi2 (protein disulfide isomerase): acts upstream of or within, ISS | involved in, IBA
- DDB_G0285765 (DNAJ heat shock N-terminal domain-containing protein): acts upstream of or within, ISS | involved in, IEA

Genes annotated directly: involved in, IEA; IBA (26):
- cct3 (chaperonin containing TCP1 gamma subunit)
- cct4 (chaperonin containing TCP1 delta subunit)
- cct6 (chaperonin containing TCP1 zeta subunit)
- cct7 (chaperonin containing TCP1 eta subunit)
- cnxA (hypothetical protein)
- crtA (hypothetical protein)
- cypB (cyclophilin B)
- cypD (cyclophilin D)
- DDB_G0269782 (hypothetical protein)
- DDB_G0271296 (hypothetical protein)
- DDB_G0275109 (hypothetical protein)
- DDB_G0275595 (hypothetical protein)
- DDB_G0281527 (hypothetical protein)
- DDB_G0284247 (hypothetical protein)
- DDB_G0287811 (chaperonin 10)
- grp94 (heat shock protein Hsp90 family protein)
- hspA (chaperonin 60)
- hspD (heat shock protein Hsp90 family protein)
- pfdn1 (prefoldin beta-like domain containing protein)
- pfdn2 (prefoldin beta-like domain containing protein)
- pfdn3 (prefoldin alpha-like domain containing protein)
- pfdn4 (prefoldin beta-like domain containing protein)
- pfdn6 (prefoldin beta-like domain containing protein)
- ppiD (cyclophilin-type peptidylprolyl cis-trans isomerase)
- tcp1 (chaperonin containing TCP1 alpha subunit)
- trap1 (heat shock protein Hsp90 family protein)

Genes annotated directly: involved in, IBA (27):
- ahsa (activator of Hsp90 ATPase family protein)
- arl2 (ADP-ribosylation factor-like protein)
- DDB_G0267952 (hypothetical protein)
- DDB_G0268042 (hypothetical protein)
- DDB_G0268902 (hypothetical protein)
- DDB_G0269736 (hypothetical protein)
- DDB_G0275227 (FKBP-type peptidylprolyl cis-trans isomerase)
- DDB_G0279491 (hypothetical protein)
- DDB_G0280227 (hypothetical protein)
- DDB_G0280773 (hypothetical protein)
- DDB_G0281775 (hypothetical protein)
- DDB_G0285827 (hypothetical protein)
- DDB_G0292818 (Zim17-type zinc finger-containing protein)
- DDB_G0293378 (hypothetical protein)
- DDB_G0295681 (FKBP-type peptidylprolyl cis-trans isomerase domain-containing protein)
- DDB_G0295729
- DDB_G0295811 (thioredoxin fold domain-containing protein)
- hspH (heat shock protein Hsp70 family protein)
- hspI (heat shock protein Hsp20 domain-containing protein)
- hspK (heat shock protein Hsp20 domain-containing protein)
- hspL (heat shock protein Hsp20 domain-containing protein)
- nudc (nuclear migration protein nudC)
- phlp1 (phosducin-like protein)
- phlp2 (phosducin-like protein)
- ppiH (U4/U6 small nuclear ribonucleoprotein)
- tbcD
- ttc4 (tetratricopeptide repeat domain 4)

Genes annotated directly: involved in, IEA (21):
- mhsp70 (hypothetical protein)
- pfdn5 (prefoldin alpha-like domain containing protein)
- ppil2 (Ubox domain-containing protein)
- DDB_G0277039 (hypothetical protein)
- DDB_G0288903 (hypothetical protein)
- DDB_G0280235 (DUF1682 family protein)
- DDB_G0287225 (hypothetical protein)
- DDB_G0291568 (heat shock protein DnaJ family protein)
- cypE (cyclophilin-type peptidylprolyl cis-trans isomerase)
- DDB_G0268358 (cyclophilin-type peptidylprolyl cis-trans isomerase)
- DDB_G0282313 (heat shock protein DnaJ family protein)
- lyrm7 (LYR motif-containing protein 7)
- ppil3 (cyclophilin-type peptidylprolyl cis-trans isomerase)
- ddj1 (heat shock protein)
- DDB_G0292036 (hypothetical protein)
- grpE (molecular chaperone)
- ppwd1 (WD40 repeat-containing protein)
- cdc123 (cell division cycle protein 123)
- DDB_G0278789 (heat shock protein DnaJ family protein)
- DDB_G0275849 (UPF0139 membrane protein)
- psmD9 (26S proteasome non-ATPase regulatory subunit 9)

Genes annotated directly: acts upstream of or within, ISS | involved in, IEA; IBA (5):
- ppiA (cyclophilin-type peptidylprolyl cis-trans isomerase)
- cct8 (chaperonin containing TCP1 theta subunit)
- cct2 (chaperonin containing TCP1 beta subunit)
- cct5 (chaperonin containing TCP1 epsilon subunit)
- DDB_G0288265 (chaperonin 10)

Shown not to apply (1):
- DDB_G0292036 : acts upstream of or within, IMP PMID:24137657

Further genes annotated to more specific terms (12):
DDB_G0285709, DDB_G0276445, hspE-2, DDB_G0288849, DDB_G0293674, hspE-1, DDB_G0278179, DDB_G0291314, dnajc3, DDB_G0288215, DDB_G0293678, hspB

GO term: protein folding
The process of assisting in the covalent and noncovalent assembly of single chain polypeptides or multisubunit complexes into the correct tertiary structure.
Identifier: GO:0006457
Parent terms: is a cellular process; part of protein maturation
Child terms with annotated genes: 'de novo' protein folding (2); protein folding in endoplasmic reticulum (3); protein refolding (15)
